LINC01606 (long independently transcribed non-coding RNA 1606)
Homo sapiens, LncTarD

Negatively regulated targets (1):
- miR-423-5p: Gastric cancer, WNT/beta-catenin signaling pathway(+);cell metastasis(+);cell invasion(+); PMID 30142387
